Organism: Homo sapiens
Source: LncTarD

Positively regulated targets (9):
- BAX (BCL2 associated X, apoptosis regulator): Osteosarcoma, cancer progression(+); PMID 29509239
- CDK6 (cyclin dependent kinase 6): Triple-receptor negative breast cancer, ceRNA(let-7b), cell proliferation(+); PMID 30483747
- DICER1 (dicer 1, ribonuclease III): Epithelial ovarian cancer, cell migration(-);cell invasion(-);cell proliferation(-); PMID 25292198
- HMGA2 (high mobility group AT-hook 2): Epithelial ovarian cancer, cell migration(-);cell invasion(-);cell proliferation(-); PMID 25292198
- IMP3 (IMP U3 small nucleolar ribonucleoprotein 3): Epithelial ovarian cancer, cell migration(-);cell invasion(-);cell proliferation(-); PMID 25292198
- JAK2 (Janus kinase 2): Hepatocellular carcinoma, epithelial to mesenchymal transition(+);cell proliferation(+);cell migration(+);cell invasion(+); PMID 30453302
- MYC (MYC proto-oncogene, bHLH transcription factor): Epithelial ovarian cancer, cell migration(-);cell invasion(-);cell proliferation(-); PMID 25292198
- STAT3 (signal transducer and activator of transcription 3): Hepatocellular carcinoma, epithelial to mesenchymal transition(+);cell proliferation(+);cell migration(+);cell invasion(+); Triple-negative breast cancer, ceRNA(let-7b), cell proliferation(+);cell invasion(+);cell migration(+);; PMID 30453302, 32248842
- SYF2 (SYF2 pre-mRNA splicing factor): Non-small cell lung cancer, ceRNA(miR-621), chemoresistance(+);cell cycle(+);cell proliferation(+); PMID 31799663

Negatively regulated targets (2):
- BCL2 (BCL2 apoptosis regulator): Osteosarcoma, cancer progression(+); PMID 29509239
- MIRLET7B (microRNA let-7b): Epithelial ovarian cancer, sponge, cell migration(-);cell invasion(-);cell proliferation(-); Cervical cancer, transcriptional regulation, cell proliferation(+);cell invasion(+);cell migration(+);apoptosis process(-); PMID 25292198, 30964163

Regulator (lncRNA or gene): CERNA2 (competing endogenous lncRNA 2 for microRNA let-7b)
